Gene set: heterocyclic compound binding (part 1 of 2)
Species: Homo sapiens
Database: Harmonizome dataset GO Molecular Function Annotations 2015
Description: Interacting selectively and non-covalently with heterocyclic compound. (Gene Ontology, GO_1901363)
Link: http://amigo.geneontology.org/amigo/term/GO:1901363
Set type: molecular function

Genes (5531):
A1CF, AACS, AADAT, AAK1, AARS1, AARS2, AASDH, AATF, ABAT, ABCA1, ABCA10, ABCA12, ABCA13, ABCA2, ABCA3, ABCA4, ABCA5, ABCA6, ABCA7, ABCA8, ABCA9, ABCB1, ABCB10, ABCB11, ABCB4,
ABCB5, ABCB6, ABCB7, ABCB8, ABCB9, ABCC1, ABCC10, ABCC11, ABCC12, ABCC2, ABCC3, ABCC4, ABCC5, ABCC6, ABCC8, ABCC9, ABCD1, ABCD2, ABCD3, ABCD4, ABCE1, ABCF1, ABCF2, ABCF3, ABCG1,
ABCG2, ABCG4, ABCG5, ABCG8, ABI2, ABL1, ABL2, ABT1, ABTB1, ACAA2, ACACA, ACACB, ACAD10, ACAD11, ACAD8, ACAD9, ACADL, ACADM, ACADS, ACADSB, ACADVL, ACCS, ACCSL, ACD, ACIN1,
ACLY, ACO1, ACOT12, ACOX1, ACOX2, ACOX3, ACR, ACSBG1, ACSBG2, ACSF2, ACSF3, ACSL1, ACSL3, ACSL4, ACSL5, ACSL6, ACSM1, ACSM2A, ACSM2B, ACSM3, ACSM4, ACSM5, ACSM6, ACSS1, ACSS2,
ACSS3, ACTA1, ACTA2, ACTB, ACTBL2, ACTC1, ACTG1, ACTG2, ACTL6A, ACTN1, ACTN4, ACTR1A, ACTR1B, ACTR2, ACTR3, ACTR3B, ACTR3C, ACTR8, ACVR1, ACVR1B, ACVR1C, ACVR2A, ACVR2B, ACVRL1, ADA,
ADAD1, ADAD2, ADAR, ADARB1, ADARB2, ADAT1, ADCK1, ADCK2, ADCY1, ADCY10, ADCY2, ADCY3, ADCY4, ADCY5, ADCY6, ADCY7, ADCY8, ADCY9, ADD1, ADGB, ADH4, ADK, ADNP, ADNP2, ADORA1,
ADSS1, ADSS2, AEBP1, AEBP2, AEN, AFF2, AFF3, AFG1L, AFG2A, AFG2B, AFG3L2, AFM, AGAP1, AGAP2, AGAP3, AGFG1, AGGF1, AGK, AGO1, AGO2, AGO3, AGO4, AGPS, AGXT, AGXT2,
AHCTF1, AHCY, AHDC1, AHNAK, AHR, AHRR, AIFM1, AIFM2, AIFM3, AIM2, AIMP1, AIRE, AK1, AK2, AK3, AK5, AK6, AK7, AK8, AK9, AKAP1, AKAP17A, AKAP7, AKAP8, AKAP8L,
AKNA, AKT1, AKT2, AKT3, ALAS1, ALAS2, ALB, ALDH18A1, ALDH1A3, ALDH6A1, ALDH9A1, ALDOA, ALG13, ALK, ALKBH5, ALKBH8, ALPK1, ALPK2, ALPK3, ALX1, ALX3, ALX4, ALYREF, AMBP, AMHR2,
ANG, ANHX, ANKK1, ANKRD1, ANKRD17, ANKRD30A, ANP32A, ANXA1, ANXA11, ANXA2, ANXA6, ANXA7, AOX1, APAF1, APEH, APEX1, APEX2, API5, APLF, APLP2, APOBEC1, APOBEC2, APOBEC3B, APOBEC3C, APOBEC3F,
APOBEC3G, APP, APRT, APTX, AQR, AR, ARAF, ARCN1, ARF1, ARF3, ARF4, ARF5, ARF6, ARFIP2, ARFRP1, ARGFX, ARHGAP35, ARHGAP5, ARHGEF1, ARHGEF28, ARHGEF5, ARID1A, ARID1B, ARID2, ARID3A,
ARID3B, ARID3C, ARID4A, ARID4B, ARID5A, ARID5B, ARIH2, ARL1, ARL10, ARL11, ARL13A, ARL13B, ARL14, ARL15, ARL16, ARL2, ARL3, ARL4A, ARL4C, ARL4D, ARL5A, ARL5B, ARL5C, ARL6, ARL6IP4,
ARL8A, ARL8B, ARL9, ARNT, ARNT2, ARPP21, ARRB1, ARX, ASCC1, ASCC3, ASCL1, ASCL2, ASCL3, ASCL4, ASH1L, ASH2L, ASNS, ASPDH, ASS1, ASXL1, ASXL2, ASXL3, ATAD1, ATAD2, ATAD2B,
ATAD3A, ATAD3B, ATAD3C, ATAD5, ATF1, ATF2, ATF3, ATF4, ATF5, ATF6, ATF6B, ATF7, ATL1, ATL2, ATL3, ATM, ATMIN, ATOH1, ATOH7, ATOH8, ATP10A, ATP10B, ATP10D, ATP11A, ATP11B,
ATP11C, ATP12A, ATP13A1, ATP13A2, ATP13A3, ATP13A4, ATP13A5, ATP1A1, ATP1A2, ATP1A3, ATP1A4, ATP2A1, ATP2A2, ATP2A3, ATP2B1, ATP2B2, ATP2B3, ATP2B4, ATP2C1, ATP2C2, ATP4A, ATP5F1A, ATP5F1B, ATP5F1C, ATP5F1D,
ATP6AP1, ATP6V1A, ATP6V1B1, ATP6V1B2, ATP7A, ATP7B, ATP8A1, ATP8A2, ATP8B1, ATP8B2, ATP8B3, ATP8B4, ATP9A, ATP9B, ATR, ATRX, ATXN1, ATXN1L, ATXN2, ATXN2L, ATXN3L, AUH, AURKA, AURKB, AURKC,
AXL, BACC1, BACH1, BACH2, BAG4, BAHD1, BANF1, BANF2, BANP, BARD1, BARHL1, BARHL2, BARX1, BARX2, BASP1, BATF, BATF2, BATF3, BAZ1B, BAZ2A, BAZ2B, BBS10, BBS12, BBX, BCCIP,
BCKDK, BCL11A, BCL11B, BCL2, BCL3, BCL6, BCL6B, BCLAF1, BCOR, BCR, BCS1L, BDH2, BDP1, BHLHA15, BHLHA9, BHLHE23, BHLHE40, BHLHE41, BICC1, BLK, BLM, BLZF1, BMAL1, BMAL2, BMP2K,
BMPR1A, BMPR1B, BMPR2, BMS1, BMX, BNC1, BNC2, BOD1L1, BOLL, BOP1, BPTF, BRAF, BRAP, BRCA1, BRCA2, BRD4, BRD7, BRD9, BRIP1, BRIX1, BRPF1, BRSK1, BRSK2, BST2, BSX,
BTAF1, BTF3, BTK, BUB1, BUB1B, BUD13, BUD23, BYSL, BZW1, C11orf68, C14orf93, C1D, C1orf35, C1orf52, C1QBP, C2orf15, C4BPA, CACNA1B, CACTIN, CAD, CALCOCO1, CALR, CAMK1, CAMK1D, CAMK1G,
CAMK2A, CAMK2B, CAMK2D, CAMK2G, CAMK4, CAMKK1, CAMKK2, CAMKV, CAMTA1, CAMTA2, CANX, CAPRIN1, CAPRIN2, CARF, CARHSP1, CARM1, CARNS1, CARS1, CARS2, CASC3, CASK, CASP8AP2, CAST, CASZ1, CAT,
CAVIN1, CBFB, CBLIF, CBR3, CBR4, CBX2, CBX4, CBX6, CBX7, CBX8, CC2D1A, CC2D1B, CCAR1, CCAR2, CCDC124, CCDC137, CCDC47, CCDC59, CCDC86, CCDC9, CCDC9B, CCNT1, CCT2, CCT3, CCT4,
CCT5, CCT6A, CCT6B, CCT7, CCT8, CCT8L2, CD320, CDA, CDC34, CDC40, CDC42, CDC42BPA, CDC42BPB, CDC42BPG, CDC42EP4, CDC45, CDC5L, CDC6, CDC7, CDK1, CDK10, CDK11A, CDK11B, CDK12, CDK13,
CDK14, CDK15, CDK16, CDK17, CDK18, CDK19, CDK2, CDK20, CDK3, CDK4, CDK5, CDK5RAP2, CDK6, CDK7, CDK8, CDK9, CDKL1, CDKL2, CDKL3, CDKL4, CDKL5, CDKN2A, CDKN2AIP, CDT1, CDX1,
CDX2, CDX4, CEBPA, CEBPB, CEBPD, CEBPE, CEBPG, CEBPZ, CELF1, CELF2, CELF3, CELF4, CELF5, CELF6, CENPA, CENPB, CENPBD1P, CENPC, CENPE, CENPT, CENPW, CEP104, CERK, CERS2, CERS3,
CERS4, CERS5, CERS6, CFAP20, CFAP65, CFTR, CGAS, CGGBP1, CHAMP1, CHCHD1, CHD1, CHD1L, CHD2, CHD3, CHD4, CHD5, CHD6, CHD7, CHD8, CHD9, CHDH, CHEK1, CHEK2, CHERP, CHFR,
CHKA, CHKB, CHLSN, CHRAC1, CHST12, CHST15, CHTF18, CHTOP, CHUK, CIART, CIC, CIITA, CILK1, CIRBP, CISD2, CIT, CITED1, CIZ1, CKAP4, CKB, CKM, CKMT2, CLCN3, CLCN4, CLCN5,
CLCN6, CLCN7, CLIP1, CLK1, CLK2, CLK3, CLK4, CLNS1A, CLOCK, CLP1, CLPB, CLPX, CLSPN, CLTC, CLUH, CMPK1, CMPK2, CMSS1, CMTR1, CNBD2, CNBP, CNGA1, CNGA2, CNGA3, CNGA4,
CNGB1, CNGB3, CNOT1, CNOT4, CNOT6, CNOT7, CNOT8, CNP, COA6, COASY, COL14A1, COPS5, COQ6, COQ8A, CORO1A, CPEB1, CPEB2, CPEB3, CPEB4, CPLANE2, CPNE3, CPS1, CPSF1, CPSF2, CPSF3,
CPSF4, CPSF4L, CPSF6, CPSF7, CR2, CRAMP1, CRCP, CREB1, CREB3, CREB3L1, CREB3L2, CREB3L3, CREB3L4, CREB5, CREBBP, CREBL2, CREBRF, CREBZF, CREG1, CREG2, CREM, CRIP1, CRKL, CRNKL1, CRX,
CRY1, CRY2, CRYL1, CRYM, CRYZ, CRYZL1, CS, CSAD, CSDC2, CSDE1, CSF1R, CSK, CSNK1A1, CSNK1A1L, CSNK1D, CSNK1G1, CSNK1G2, CSNK1G3, CSNK2A1, CSNK2A2, CSNK2A3, CSRNP1, CSRNP2, CSRNP3, CSRP1,
CSTB, CSTF1, CSTF2, CSTF2T, CSTF3, CTBP1, CTBP2, CTC1, CTCF, CTCFL, CTH, CTIF, CTNNA1, CTNNB1, CTPS1, CTPS2, CTU1, CTU2, CUBN, CUL4B, CUL9, CUX1, CUX2, CWC15, CWC22,
CXXC1, CXXC5, CYB5A, CYB5B, CYB5D1, CYB5D2, CYB5R3, CYB5R4, CYBA, CYBB, CYC1, CYCS, CYGB, CYP11A1, CYP11B1, CYP11B2, CYP17A1, CYP19A1, CYP1A1, CYP1A2, CYP1B1, CYP20A1, CYP21A2, CYP24A1, CYP26A1,
CYP26B1, CYP26C1, CYP27A1, CYP27B1, CYP27C1, CYP2A13, CYP2A6, CYP2A7, CYP2B6, CYP2C18, CYP2C19, CYP2C8, CYP2C9, CYP2D6, CYP2E1, CYP2F1, CYP2J2, CYP2R1, CYP2S1, CYP2U1, CYP2W1, CYP39A1, CYP3A4, CYP3A43, CYP3A5,
CYP3A7, CYP46A1, CYP4A11, CYP4A22, CYP4B1, CYP4F11, CYP4F12, CYP4F2, CYP4F22, CYP4F3, CYP4F8, CYP4V2, CYP4X1, CYP4Z1, CYP51A1, CYP7A1, CYP7B1, CYP8B1, D2HGDH, DACH1, DACH2, DALRD3, DAO, DAP3, DAPK1,
DAPK2, DAPK3, DARS1, DARS2, DAZ1, DAZ2, DAZ3, DAZ4, DAZAP1, DAZL, DBF4, DBF4B, DBP, DBR1, DBX1, DBX2, DCAF1, DCAF13, DCAKD, DCANP1, DCD, DCK, DCLK1, DCLK2, DCLK3,
DCN, DCP1B, DCP2, DCPS, DCTPP1, DDB1, DDB2, DDC, DDIT3, DDN, DDR1, DDR2, DDX1, DDX10, DDX11, DDX17, DDX18, DDX19A, DDX19B, DDX20, DDX21, DDX23, DDX24, DDX25, DDX27,
DDX28, DDX31, DDX39A, DDX39B, DDX3X, DDX3Y, DDX4, DDX41, DDX42, DDX43, DDX46, DDX47, DDX49, DDX5, DDX50, DDX51, DDX52, DDX53, DDX54, DDX55, DDX56, DDX59, DDX6, DDX60, DDX60L,
DEAF1, DECR1, DEDD, DEDD2, DEK, DENND4A, DENR, DGCR8, DGKA, DGKB, DGKD, DGKE, DGKG, DGKH, DGKI, DGKK, DGKQ, DGKZ, DGUOK, DHCR24, DHFR, DHFR2, DHODH, DHRS3, DHTKD1,
DHX15, DHX16, DHX29, DHX30, DHX32, DHX33, DHX34, DHX35, DHX36, DHX37, DHX38, DHX40, DHX57, DHX58, DHX8, DHX9, DIAPH1, DICER1, DIDO1, DIMT1, DIRAS1, DIRAS2, DIRAS3, DIS3, DIS3L,
DIS3L2, DKC1, DLD, DLX1, DLX2, DLX3, DLX4, DLX5, DLX6, DMBX1, DMC1, DMGDH, DMPK, DMRT1, DMRT2, DMRT3, DMRTA1, DMRTA2, DMRTB1, DMRTC2, DMTF1, DNA2, DNAH1, DNAH10, DNAH11,
DNAH12, DNAH14, DNAH2, DNAH3, DNAH5, DNAH6, DNAH7, DNAH8, DNAH9, DNAJA1, DNAJA2, DNAJA3, DNAJA4, DNAJC1, DNAJC17, DNAJC2, DNAJC21, DNAJC27, DNASE1L1, DNASE1L2, DNASE1L3, DNASE2, DND1, DNM1, DNM1L,
DNM2, DNM3, DNMT1, DNMT3A, DNMT3B, DNTT, DNTTIP1, DNTTIP2, DOT1L, DPF2, DPH6, DPPA5, DPRX, DPYD, DPYS, DQX1, DR1, DRAP1, DRC11, DRG1, DRG2, DRGX, DROSHA, DSCC1, DSP,
DSTYK, DTD1, DTYMK, DUOX1, DUOX2, DUS1L, DUS2, DUS3L, DUS4L, DUSP11, DUSP14, DUT, DUX1, DUX3, DUX4L4, DUXA, DXO, DYNC1H1, DYNC1LI1, DYNC1LI2, DYNC2H1, DYRK1A, DYRK1B, DYRK2, DYRK3,
DYRK4, DZIP3, E2F1, E2F2, E2F3, E2F4, E2F5, E2F6, E2F7, E2F8, E4F1, EAF2, EARS2, EBF1, EBF2, EBF3, EBF4, EBNA1BP2, EDC3, EDF1, EEF1A1, EEF1A2, EEF1AKMT1, EEF1B2, EEF1D,
EEF1G, EEF2, EEFSEC, EEPD1, EFL1, EFTUD2, EGFR, EGR1, EGR2, EGR3, EGR4, EHD1, EHD2, EHD3, EHD4, EHF, EIF1, EIF1AD, EIF1AX, EIF1AY, EIF1B, EIF2A, EIF2AK1, EIF2AK2, EIF2AK3,
EIF2AK4, EIF2B1, EIF2B2, EIF2B3, EIF2B4, EIF2B5, EIF2D, EIF2S1, EIF2S2, EIF2S3, EIF3A, EIF3B, EIF3C, EIF3CL, EIF3D, EIF3E, EIF3F, EIF3G, EIF3H, EIF3I, EIF3J, EIF3K, EIF3L, EIF3M, EIF4A1,
EIF4A2, EIF4A3, EIF4B, EIF4E, EIF4E1B, EIF4E2, EIF4E3, EIF4ENIF1, EIF4G1, EIF4G2, EIF4G3, EIF4H, EIF5, EIF5A, EIF5A2, EIF5AL1, EIF5B, EIF6, ELAC2, ELAPOR1, ELAVL1, ELAVL2, ELAVL3, ELAVL4, ELF1,
ELF2, ELF3, ELF4, ELF5, ELK1, ELK3, ELK4, ELL3, ELOA, ELOA2, ELOA3BP, ELOA3DP, EME1, EME2, EMG1, EMX1, EMX2, EN1, EN2, ENDOD1, ENDOG, ENDOU, ENDOV, ENO1, ENOX1,
ENOX2, ENPP1, ENPP2, ENPP3, ENTPD1, ENTPD2, ENTPD3, ENTPD8, EOMES, EP300, EP400, EPAS1, EPB42, EPHA1, EPHA10, EPHA2, EPHA3, EPHA4, EPHA5, EPHA6, EPHA7, EPHA8, EPHB1, EPHB2, EPHB3,
EPHB4, EPHB6, EPPK1, EPRS1, EPX, ERAL1, ERAS, ERBB2, ERBB3, ERBB4, ERCC1, ERCC2, ERCC3, ERCC4, ERCC5, ERCC6, ERCC6L, ERCC6L2, ERF, ERG, ERH, ERI1, ERI2, ERI3, ERN1,
ERN2, ESF1, ESR1, ESR2, ESRP1, ESRP2, ESRRA, ESRRB, ESRRG, ESX1, ETF1, ETFA, ETFDH, ETNK1, ETNK2, ETNPPL, ETS1, ETS2, ETV1, ETV2, ETV3, ETV3L, ETV4, ETV5, ETV6,
ETV7, EVX1, EVX2, EWSR1, EXD1, EXD2, EXD3, EXO1, EXO5, EXOG, EXOSC1, EXOSC10, EXOSC2, EXOSC3, EXOSC4, EXOSC5, EXOSC6, EXOSC7, EXOSC8, EXOSC9, EYA1, EZH2, EZR, FA2H, FAAP100,
FAAP24, FADS1, FADS2, FADS3, FAM114A2, FAM120A, FAM120C, FAM133B, FAM170A, FAM171B, FAM20B, FAM32A, FAM50A, FAM90A1, FAN1, FANCG, FANCI, FANCM, FARS2, FARSA, FARSB, FASN, FASTK, FASTKD1, FASTKD2,
FASTKD3, FASTKD4, FASTKD5, FAU, FBH1, FBL, FBP1, FBRSL1, FBXL19, FBXO21, FCF1, FCSK, FDPS, FDXACB1, FECH, FEN1, FER, FERD3L, FES, FEV, FEZF1, FEZF2, FGFR1, FGFR2, FGFR3,
FGFR4, FGR, FHIT, FICD, FIGLA, FIGN, FIGNL1, FIGNL2, FIP1L1, FIZ1, FKBP10, FKBP11, FKBP14, FKBP1A, FKBP1B, FKBP2, FKBP3, FKBP4, FKBP5, FKBP6, FKBP7, FKBP8, FKBP9, FKBPL, FLAD1,
FLI1, FLNA, FLNB, FLT1, FLT3, FLT4, FLVCR2, FLYWCH1, FLYWCH2, FMO1, FMO2, FMO3, FMO4, FMO5, FMR1, FNDC3A, FNDC3B, FOLR1, FOLR2, FOLR3, FOS, FOSB, FOSL1, FOSL2, FOXA1,
FOXA2, FOXA3, FOXB1, FOXB2, FOXC1, FOXC2, FOXD1, FOXD2, FOXD3, FOXD4, FOXD4L1, FOXD4L3, FOXD4L4, FOXD4L5, FOXD4L6, FOXE1, FOXE3, FOXF1, FOXF2, FOXG1, FOXH1, FOXI1, FOXI2, FOXI3, FOXJ1,
FOXJ2, FOXJ3, FOXK1, FOXK2, FOXL1, FOXL2, FOXM1, FOXN1, FOXN2, FOXN3, FOXN4, FOXO1, FOXO3, FOXO4, FOXP1, FOXP2, FOXP3, FOXP4, FOXQ1, FOXR1, FOXR2, FOXRED2, FOXS1, FPGS, FPGT,
FRG1, FRK, FSAF1, FSCN1, FTCD, FTSJ3, FUBP1, FUBP3, FUS, FXR1, FXR2, FYN, FYTTD1, G3BP1, G3BP2, G6PD, GABPA, GABPB1, GABPB2, GAD1, GAD2, GADD45A, GADL1, GAK, GAL3ST3,
GAL3ST4, GALK1, GALK2, GANAB, GAPDH, GAPDHS, GAR1, GARS1, GART, GATA1, GATA2, GATA3, GATA4, GATA5, GATA6, GATAD1, GATAD2A, GATAD2B, GATB, GATC, GBP1, GBP2, GBP3, GBP4, GBP5,
GBP6, GBP7, GBX1, GBX2, GCAT, GCDH, GCFC2, GCH1, GCK, GCLC, GCM1, GCM2, GCN1, GDI2, GDPGP1, GEM, GEMIN5, GEN1, GET3, GFER, GFI1, GFI1B, GFM1, GFM2, GIGYF2,
GIMAP1, GIMAP2, GIMAP4, GIMAP5, GIMAP6, GIMAP7, GIMAP8, GIMD1, GIN1, GK, GK2, GK5, GLDC, GLI1, GLI2, GLI3, GLI4, GLIS1, GLIS2, GLIS3, GLMP, GLRX3, GLUD1, GLUD2, GLUL,
GLYCTK, GLYR1, GMDS, GMEB1, GMEB2, GMPPB, GMPS, GNA11, GNA12, GNA13, GNA14, GNA15, GNAI1, GNAI2, GNAI3, GNAL, GNAO1, GNAQ, GNAS, GNAT1, GNAT2, GNAT3, GNAZ, GNE, GNL1,
GNL2, GNL3, GNL3L, GNMT, GOLGB1, GON4L, GOT1, GOT1L1, GOT2, GPANK1, GPATCH1, GPATCH11, GPATCH2, GPATCH3, GPATCH8, GPBP1, GPBP1L1, GPD1, GPD1L, GPHN, GPKOW, GPN1, GPN2, GPN3, GPT,
GPT2, GRB2, GRB7, GRHL1, GRHL2, GRHL3, GRHPR, GRK1, GRK2, GRK3, GRK4, GRK5, GRK6, GRK7, GRN, GRPEL1, GRPEL2, GRSF1, GRWD1, GSC, GSC2, GSK3A, GSK3B, GSPT1, GSPT2,
GSR, GSS, GSX1, GSX2, GTF2A1, GTF2A1L, GTF2B, GTF2E1, GTF2E2, GTF2F1, GTF2F2, GTF2H3, GTF2H5, GTF2I, GTF2IRD1, GTF2IRD2, GTF2IRD2B, GTF3A, GTF3C1, GTF3C2, GTF3C3, GTF3C4, GTF3C5, GTF3C6, GTPBP1,
GTPBP10, GTPBP2, GTPBP3, GTPBP4, GTPBP6, GTPBP8, GUCY1A1, GUCY1A2, GUCY1B1, GUCY2C, GUCY2D, GUCY2F, GUF1, GUK1, GZF1, H1-0, H1-1, H1-10, H1-2, H1-3, H1-4, H1-5, H1-6, H1-7, H1-8,
H2AB1, H2AC1, H2AC12, H2AC14, H2AC20, H2AC21, H2AC25, H2AC6, H2AC7, H2AJ, H2AX, H2AZ1, H2AZ2, H2BC1, H2BC11, H2BC12, H2BC13, H2BC14, H2BC15, H2BC17, H2BC18, H2BC21, H2BC26, H2BC3, H2BC5,
H2BC9, H2BW1, H2BW2, H3-4, H3-5, H4C7, H6PD, HACL1, HACL2, HADH, HADHA, HADHB, HAND1, HAND2, HAO1, HAO2, HARS1, HARS2, HASPIN, HBB, HBD, HBE1, HBG1, HBG2, HBM,
HBP1, HBQ1, HBS1L, HBZ, HCK, HCN1, HCN2, HCN3, HCN4, HDAC1, HDAC2, HDAC3, HDAC4, HDAC5, HDAC6, HDC, HDGF, HDGFL2, HDLBP, HDX, HEATR1, HEATR6, HEBP1, HELB, HELLS,
HELQ, HELT, HELZ2, HEMK1, HEMK2, HENMT1, HERC2, HERC5, HES1, HES2, HES3, HES4, HES5, HES6, HES7, HESX1, HEXIM1, HEXIM2, HEY1, HEY2, HEYL, HFM1, HHAT, HHEX, HIBADH,
HIC1, HIC2, HIF1A, HIF3A, HINFP, HINT1, HINT2, HINT3, HIPK1, HIPK2, HIPK3, HIPK4, HIVEP1, HIVEP2, HIVEP3, HJURP, HK1, HK2, HK3, HKDC1, HLCS, HLF, HLTF, HLX, HMBOX1,
HMCES, HMG20A, HMG20B, HMGA1, HMGA2, HMGB1, HMGB2, HMGB3, HMGB4, HMGCR, HMGN1, HMGN2, HMGN3, HMGN4, HMGN5, HMGXB3, HMGXB4, HMOX1, HMX1, HMX2, HMX3, HNF1A, HNF1B, HNF4A, HNF4G,
HNRNPA0, HNRNPA1, HNRNPA1L2, HNRNPA2B1, HNRNPA3, HNRNPAB, HNRNPC, HNRNPCL1, HNRNPCL2, HNRNPD, HNRNPDL, HNRNPF, HNRNPH1, HNRNPH2, HNRNPH3, HNRNPK, HNRNPL, HNRNPLL, HNRNPM, HNRNPR, HNRNPU, HNRNPUL1, HNRNPUL2, HOMEZ, HOPX,
HOXA1, HOXA10, HOXA11, HOXA13, HOXA2, HOXA3, HOXA4, HOXA5, HOXA6, HOXA7, HOXA9, HOXB1, HOXB13, HOXB2, HOXB3, HOXB4, HOXB5, HOXB6, HOXB7, HOXB8, HOXB9, HOXC10, HOXC11, HOXC12, HOXC13,
HOXC4, HOXC5, HOXC6, HOXC8, HOXC9, HOXD1, HOXD10, HOXD11, HOXD12, HOXD13, HOXD3, HOXD4, HOXD8, HOXD9, HP1BP3, HPGD, HPRT1, HR, HRAS, HRG, HRH1, HRH3, HRH4, HS3ST5, HSD11B2,
HSD17B10, HSF1, HSF2, HSF4, HSF5, HSP90AA1, HSP90AB1, HSP90B1, HSPA12A, HSPA12B, HSPA13, HSPA14, HSPA1L, HSPA2, HSPA4, HSPA4L, HSPA5, HSPA6, HSPA8, HSPA9, HSPB1, HSPD1, HSPE1, HSPE1-MOB4, HSPH1,
HTATSF1, HTR1B, HTR1D, HTR1E, HTR1F, HTR2A, HTR2B, HTR2C, HTR3A, HTT, HUNK, HUWE1, HYOU1, IARS1, IARS2, IBA57, IDE, IDH1, IDH2, IDH3A, IDH3B, IDH3G, IDNK, IDO1, IDO2,
IFI16, IFIH1, IFIT1, IFIT2, IFIT5, IFT22, IFT27, IFT57, IGF1R, IGF2BP1, IGF2BP2, IGF2BP3, IGHMBP2, IKBKB, IKBKE, IKZF1, IKZF2, IKZF3, IKZF4, IKZF5, ILF2, ILF3, ILK, IMMT, IMP3,
IMP4, IMPDH1, IMPDH2, ING2, INO80, INSM1, INSM2, INSR, INSRR, IP6K1, IP6K2, IP6K3, IPMK, IPO5, IPPK, IRAK1, IRAK2, IRAK3, IRAK4, IREB2, IRF1, IRF2, IRF3, IRF4, IRF5,
IRF6, IRF7, IRF8, IRF9, IRGC, IRGM, IRGQ, IRX1, IRX2, IRX3, IRX4, IRX5, IRX6, ISG20, ISG20L2, ISL1, ISL2, ISX, ITK, ITM2B, ITM2C, ITPA, ITPK1, ITPKA, ITPKB,
ITPKC, IVD, IWS1, IZUMO1R, JAK1, JAK2, JAK3, JAKMIP1, JARID2, JAZF1, JCHAIN, JDP2, JMJD6, JRKL, JUN, JUNB, JUND, KALRN, KARS1, KAT6A, KAT6B, KATNA1, KATNAL1, KATNAL2, KCNAB1,
KCNH1, KCNIP3, KCNJ1, KCNJ10, KCNJ11, KCNJ8, KCNT2, KCTD12, KDM1A, KDM1B, KDM2A, KDM2B, KDM3A, KDM5A, KDM5B, KDM5C, KDM5D, KDM6A, KDM6B, KDR, KHDC1, KHDC3L, KHDC4, KHDRBS1, KHDRBS2,
KHDRBS3, KHK, KHNYN, KHSRP, KIAA0232, KIAA1586, KIF11, KIF12, KIF13A, KIF13B, KIF14, KIF15, KIF16B, KIF17, KIF18A, KIF18B, KIF19, KIF1A, KIF1B, KIF1C, KIF20A, KIF20B, KIF21A, KIF21B, KIF22,
KIF23, KIF24, KIF25, KIF26A, KIF26B, KIF27, KIF2A, KIF2B, KIF2C, KIF3A, KIF3B, KIF3C, KIF4A, KIF4B, KIF5A, KIF5B, KIF5C, KIF6, KIF7, KIF9, KIFC1, KIFC2, KIFC3, KIN, KIT,
KLF1, KLF10, KLF11, KLF12, KLF13, KLF15, KLF16, KLF17, KLF2, KLF3, KLF4, KLF5, KLF6, KLF7, KLF8, KLF9, KLLN, KMO, KMT2A, KMT2B, KMT2C, KMT2D, KNOP1, KPNA2, KPNB1,
KRABD1, KRABD2, KRABD4, KRABD5, KRAS, KRI1, KRR1, KRT18, KSR1, KSR2, KTI12, KTN1, KYAT1, KYAT3, KYNU, LANCL2, LARP1, LARP1B, LARP4, LARP4B, LARP6, LARP7, LARS1, LARS2, LAS1L,
LATS1, LATS2, LBR, LBX1, LBX2, LCK, LCOR, LCORL, LDB1, LDHB, LDHD, LEF1, LEMD3, LENEP, LEUTX, LGALS1, LGALS3, LHFPL6, LHX1, LHX2, LHX3, LHX4, LHX5, LHX6, LHX8,
LHX9, LIG1, LIG3, LIG4, LIMK1, LIMK2, LIN28A, LIN28B, LIN54, LLPH, LMBRD1, LMO2, LMO4, LMTK1, LMTK2, LMTK3, LMX1A, LMX1B, LOC102724334, LOC81691, LONP1, LONP2, LPO, LRGUK, LRP1,
LRPPRC, LRRC47, LRRC59, LRRFIP1, LRRK1, LRRK2, LRWD1, LSG1, LSM1, LSM10, LSM11, LSM14A, LSM14B, LSM2, LSM3, LSM4, LSM5, LSM6, LSM7, LSM8, LTA4H, LTB4R, LTF, LTK, LUC7L,
LUC7L2, LUC7L3, LYAR, LYL1, LYN, LZTS1, MACF1, MACROH2A1, MACROH2A2, MAEL, MAF, MAF1, MAFA, MAFB, MAFF, MAFG, MAFK, MAGI1, MAGI3, MAGOH, MAGOHB, MAK, MAK16, MANF, MAOB,
MAP1S, MAP2K1, MAP2K2, MAP2K3, MAP2K4, MAP2K5, MAP2K6, MAP2K7, MAP3K1, MAP3K10, MAP3K11, MAP3K12, MAP3K13, MAP3K14, MAP3K15, MAP3K19, MAP3K2, MAP3K20, MAP3K21, MAP3K3, MAP3K4, MAP3K5, MAP3K6, MAP3K7, MAP3K8,
MAP3K9, MAP4, MAP4K1, MAP4K2, MAP4K3, MAP4K4, MAP4K5, MAPK1, MAPK10, MAPK11, MAPK12, MAPK13, MAPK14, MAPK15, MAPK3, MAPK4, MAPK6, MAPK7, MAPK8, MAPK9, MAPKAPK2, MAPKAPK3, MAPKAPK5, MAPRE1, MARF1,
MARK1, MARK2, MARK3, MARK4, MARS1, MARS2, MAST1, MAST2, MAST3, MAST4, MASTL, MAT1A, MAT2A, MATK, MATR3, MAX, MAZ, MB, MBD1, MBD2, MBD3, MBD4, MBD5, MBD6, MBNL1,
MBNL2, MBNL3, MCAT, MCCC1, MCCC2, MCM10, MCM2, MCM3, MCM3AP, MCM4, MCM5, MCM6, MCM7, MCM8, MCM9, MCMDC2, MCTS1, MDH1, MDH2, MDN1, ME1, ME2, ME3, MECOM, MECP2,
MED1, MED12, MED26, MEF2A, MEF2C, MEF2D, MEIOB, MEIS1, MEIS2, MEIS3, MELK, MEN1, MEOX1, MEOX2, MEPCE, MERTK, MESP1, MESP2, MET, METAP2, METTL1, METTL14, METTL16, METTL3, METTL4,
METTL5, MEX3A, MEX3B, MEX3C, MEX3D, MFAP1, MFN1, MFN2, MGA, MGMT, MICAL1, MICAL2, MICAL3, MIDEAS, MIEF1, MIER1, MIER2, MIER3, MIF4GD, MINK1, MIOX, MIS18BP1, MITF, MIXL1, MKI67,
MKKS, MKNK1, MKNK2, MKRN1, MKRN2, MKX, MLF1, MLH1, MLH3, MLKL, MLLT1, MLLT10, MLX, MLXIP, MLXIPL, MMAA, MMAB, MMACHC, MMUT, MND1, MNDA, MNT, MNX1, MOCOS, MOCS1,
MOCS3, MOK, MOS, MOV10, MOV10L1, MPG, MPHOSPH10, MPHOSPH6, MPO, MRAS, MRE11, MRM1, MRM3, MRPL1, MRPL10, MRPL11, MRPL12, MRPL13, MRPL14, MRPL15, MRPL16, MRPL18, MRPL2, MRPL20, MRPL21,
MRPL22, MRPL23, MRPL27, MRPL28, MRPL3, MRPL32, MRPL37, MRPL39, MRPL4, MRPL40, MRPL41, MRPL42, MRPL43, MRPL44, MRPL54, MRPL58, MRPL9, MRPS11, MRPS12, MRPS14, MRPS15, MRPS17, MRPS21, MRPS23, MRPS24,
MRPS26, MRPS28, MRPS30, MRPS31, MRPS35, MRPS5, MRPS6, MRPS7, MRPS9, MRTFA, MRTO4, MSC, MSGN1, MSH2, MSH3, MSH4, MSH5, MSH6, MSI1, MSI2, MSL3, MSN, MST1R, MSX1, MSX2,
MT-CO1, MTA1, MTA2, MTA3, MTARC1, MTARC2, MTCL1, MTDH, MTERF1, MTERF2, MTERF3, MTERF4, MTF1, MTF2, MTG1, MTG2, MTHFD1, MTHFD1L, MTHFR, MTHFSD, MTIF2, MTIF3, MTO1, MTOR, MTPAP,
MTR, MTREX, MTRF1, MTRF1L, MTRFR, MTRR, MUC1, MUS81, MUSK, MVD, MVK, MX1, MX2, MXD1, MXD3, MXD4, MXI1, MYB, MYBBP1A, MYBL1, MYBL2, MYC, MYCL, MYCN, MYEF2,
MYF5, MYF6, MYH1, MYH10, MYH11, MYH13, MYH14, MYH15, MYH2, MYH3, MYH4, MYH6, MYH7, MYH7B, MYH8, MYH9, MYLK, MYLK2, MYLK3, MYLK4, MYNN, MYO10, MYO15A, MYO16, MYO18A,
MYO18B, MYO19, MYO1A, MYO1B, MYO1C, MYO1D, MYO1E, MYO1F, MYO1G, MYO3A, MYO3B, MYO5A, MYO5B, MYO5C, MYO6, MYO7A, MYO7B, MYO9A, MYO9B, MYOCD, MYOD1, MYOG, MYPOP, MYRF, MYSM1,
MYT1, MYT1L, MZF1, N4BP2, NAA15, NABP1, NABP2, NACA, NACC2, NADK, NADK2, NADSYN1, NAF1, NAGK, NAIP, NANOG, NANOGNB, NANOS1, NANOS2, NANOS3, NAP1L1, NAP1L4, NARS1, NARS2, NAT10,
NAT14, NAV2, NAXD, NAXE, NBN, NCBP1, NCBP2, NCBP3, NCOA1, NCOA5, NCOR1, NCOR2, NDN, NDOR1, NDUFA10, NDUFA13, NDUFS2, NDUFV1, NDUFV3, NEIL1, NEIL2, NEIL3, NEK1, NEK10, NEK11,
NEK2, NEK3, NEK4, NEK5, NEK6, NEK7, NEK8, NEK9, NELFE, NENF, NEUROD1, NEUROD2, NEUROD4, NEUROD6, NEUROG1, NEUROG2, NEUROG3, NFAT5, NFATC1, NFATC2, NFATC3, NFATC4, NFE2, NFE2L1, NFE2L2,
NFE2L3, NFIA, NFIB, NFIC, NFIL3, NFIX, NFKB1, NFKB2, NFRKB, NFS1, NFX1, NFXL1, NFYA, NFYB, NFYC, NGB, NGDN, NGRN, NHEJ1, NHLH1, NHLH2, NHP2, NIF3L1, NIFK, NIM1K,
NIN, NIP7, NKAP, NKIRAS1, NKIRAS2, NKRF, NKX1-2, NKX2-1, NKX2-2, NKX2-3, NKX2-4, NKX2-5, NKX2-6, NKX2-8, NKX3-1, NKX3-2, NKX6-1, NKX6-2, NKX6-3, NLK, NLRC3, NLRC4, NLRC5, NLRP1, NLRP10,
NLRP11, NLRP12, NLRP13, NLRP14, NLRP2, NLRP3, NLRP4, NLRP5, NLRP6, NLRP7, NLRP8, NLRP9, NLRX1, NMD3, NME1, NME3, NME4, NME5, NME6, NME7, NME8, NME9, NMNAT1, NMNAT2, NMNAT3,
NMRK1, NMRK2, NMUR2, NNT, NOA1, NOBOX, NOC2L, NOC3L, NOC4L, NOCT, NOD1, NOD2, NOL10, NOL11, NOL12, NOL3, NOL4, NOL6, NOL7, NOL8, NOL9, NOLC1, NOM1, NONO, NOP10
